poliomyelitis
Rattus norvegicus, Rat Genome Database disease ontology annotations

A viral infectious disease that results in destruction located in motor neurons and has material basis in Human poliovirus 1, 2, or 3, serotypes of Enterovirus coxsackiepol, which are transmitted by ingestion of food or water contaminated with feces, or transmitted by direct contact with the oral secretions. The infection has symptom fever, has symptom sore throat, has symptom headache, has symptom vomiting, has symptom fatigue, has symptom neck stiffness, has symptom muscle spasms, and has symptom acute flaccid paralysis.

Identifier: DOID:4953
Synonyms: acute poliomyelitis; epidemic acute poliomyelitis; infantile paralysis; Nonpoliovirus Poliomyelitis; polio; polio encephalitis
Parent terms: is a myelitis; is a Enterovirus Infections
Evidence codes: ISO sequence orthology

Genes annotated directly (1):
- Pvr (PVR cell adhesion molecule): ISO from CTD PMID:28446605
